Sakati syndrome
Homo sapiens, Enrichr library Rare Diseases AutoRIF ARCHS4 Predictions

Set type: genes associated with a disease
Resource: https://amp.pharm.mssm.edu/geneshot/

Genes (200):
ABL1, ACLY, ACTN1, ACTN4, ADRM1, AHCY, AKT1S1, ANKRD52, AP1S1, AP2M1, AP3D1, ARFGAP1, ATAD3A, B4GALT2, BAG6, BCAR1, BMP1, BSG, CALR, CALU, CARM1, CAVIN1, CCT7, CD151, CD276,
CDC37, CDC42BPB, CDC42EP1, CDK16, CENPB, CHPF, CHPF2, CKAP4, CLPTM1, CLUH, CNOT12, COL5A1, COL6A1, COPG1, CRTAP, CTB-50L17.10, CTNNA1, CYB5R3, DAG1, DAPK3, DBN1, DDX54, EFEMP2, EHD2, EIF3B,
EIF3C, EIF4G1, EIF4H, ENO1, EPHB4, ERF, FGFRL1, FKBP10, FLNA, FSCN1, FSTL1, GALNT2, GANAB, GAPDH, GCN1, GIPC1, GPC1, GPS1, GTF3C1, HDLBP, HYOU1, ICMT, INTS1, ISOC2, ITGB1,
ITGB5, KDELR1, KDELR2, KHSRP, KIRREL1, LAMB1, LAMB2, LAMC1, LASP1, LMNA, LMNB2, LONP1, LOXL1, LOXL2, LRP5, LRRC59, LSS, LZTS2, MAN1B1, MARVELD1, MFGE8, MGAT4B, MOGS, MRC2, MXRA8,
MYBBP1A, MYO1C, MYOF, NACC1, NCLN, NDST1, NELFB, NFE2L1, NIBAN2, NME2, NOC2L, NOMO1, NT5DC2, P3H3, P4HB, PDIA4, PDIA6, PDLIM7, PES1, PFKP, PGAM1, PIK3R2, PKM, PLOD1, PLOD3,
PLXNA1, PLXNB2, POFUT1, POFUT2, PPP1R14B, PPP5C, PRKCSH, PRRC2A, PSMD2, PSMD3, PTBP1, PTK7, PTMS, PTPA, PTTG1IP, PVR, PXDN, PYCR1, RAB11FIP5, RANGAP1, RHBDF1, RHOC, RRBP1, SCAF1, SCRIB,
SCYL1, SDF4, SEC61A1, SELENON, SENP3, SERPINH1, SGTA, SH3BP4, SHC1, SLC12A4, SLC1A5, SLC39A1, SLC39A13, SLC39A7, SLC4A2, SMG5, SMPD4, SND1, SSRP1, STIP1, SURF4, SYDE1, SZRD1, TAOK2, TIMP2,
TMED9, TMEM184B, TNFRSF12A, TPD52L2, TPM4, TRAF7, TRAM2, TRIM28, TRIP6, TSPAN4, TTYH3, TUBB6, U2AF2, UBA1, UBFD1, UBTD1, USP5, VARS1, VASN, VAT1, VCP, WDR5, WNT5B, YKT6, ZC3H7B
